Set: posterior (ventral) nucleus
Species: Mus musculus
Database: Enrichr library Allen Brain Atlas
Set type: genes expressed above or below the brain average in a brain structure
Resource: http://www.brain-map.org/

Up-regulated or higher (301):
Ogfrl1 SLCO1B3 Tcf7l1 Amotl1 Gtf2ird1 Slc10a1 Nfe2l3 Sik3 Paqr8 Dcakd Prc1 Agfg1 Anapc7 Gdpd5 Prdm6 Osbpl5 Fras1 Bok Nt5dc3 Socs6 Grm1 Avpi1 Atpaf1 Acsl3 Wnk2
Slc12a8 Rab37 Drd3 Ctnnd1 Chst2 Extl3 Atrx Tpd52l1 Nrip3 Ehbp1 Adarb2 Cpsf3 Epn3 Abhd12b Rorb Pde7b Rmi1 Cnksr3 Gabra4 Dclk2 Kcnc2 Kdm3b Atp11c Myh13 Tcf7l2
Apbb2 Adamts19 Fhdc1 Cacna1c Rhou Ugt2b5 Eml3 Shc3 Adgrf5 Fam20c Prss27 Rrp9 Sema6a Rbm6 Dgki Tekt5 Slc11a1 Tnc Tspan33 C5ORF51 Rgs8 Tnfrsf11a Laptm4a Tlcd4 Gss
Galnt17 Eml1 Angptl2 Irag1 Zcchc7 Pabir2 Prkg2 Ppp4r4 Wnt3 Tmprss3 Samd5 Clmn Slc25a37 Creg1 Setd7 Ptf1a L1cam Gabrd Fgd3 Cacnb2 Rora Ptpn3 Rims2 Ankrd33 Adamdec1
Trim36 Gckr Capn10 Fez2 Bcl2l13 Vangl1 Arsa Actl9 Mrpl51 Ccdc136 F2r Gata5 Shisa6 Ero1b Hpx Pdcd1 Trpm2 Gbe1 Pou5f2 Palld Agpat5 Nr3c1 Slitrk6 Sh3d19 Slc29a1
Pakap Afap1 C8ORF76 Trim65 Olr1 B4galt5 AIM1 Vipr2 Far2 Arid5a Ankrd34c Nkd1 Nfkb1 Ube2u Tln2 Chrna4 Psen2 Tspan14 Tspan9 Iyd Syt9 Rgs16 Heg1 Ptger3 Tmem163
Arl5c Mif4gd Vav3 C16ORF96 Irs2 Inpp5a Rasgef1b Shisal1 Sfmbt2 Rab4a Atg4a Hlf Zfp804a Usp13 Fryl Tiam1 Cthrc1 Unc45a St3gal4 Lrtm2 Pdp1 Chrnb2 Sdk2 Flnb Kcna6
Nherf1 Tafa4 Tsks Ntng1 Atp10a Ybey Efna4 Synj2 Abca9 Septin10 Fem1c Kitl Srgap1 Shank3 Nup37 Plekhg1 C9ORF142 Kcnip4 Senp8 Syt7 Scube2 Wdr5b Grk5 Ncaph Tmem41a
C1ORF159 Fign Elmo1 Clpx Or52b4 Ppp1r9b Ift57 Dpy19l2 Rhobtb3 Mical2 Ppp2r5d LHFP Zmat4 Ccm2 Entrep1 Rims3 Gdf11 Krt18 Rell1 Slco2a1 Secisbp2l Ppard Stmn4 Ier3 Adarb1
Klrg2 Prkcd Cacng5 Cd8b1 Thsd7a Ptpn4 Opn3 Mrps28 Epha8 Chst8 Spock3 Tmem131 Enah Vash2 Adgra1 Pcdhga11 TP63 Hexim1 Sptlc2 Irf8 Myo1b Txnrd1 Akap10 Adamts15 Ggt7
Nrl Bcl2l14 Inpp4b Glrx2 Ctnnbip1 BOD1L1 Hmmr Cntn4 Lrrtm1 Ddah1 Fgfr4 C17ORF85 Cdkn1b Zdhhc22 Chml Phactr2 Gjc1 Scai Myo5c Cacna1g Npb Sash1 Cdyl Iah1 Phactr4
Col6a6 Prkch Cit Unc5c Rassf3 Pcp4 Esyt2 Ttc19 Wfdc9 Cwh43 Grid2ip Fads6 Tnnt1 Pcdhgc3 SLC35E2B Ramp3 Xylt2 Prickle1 Gpr12 Lef1 Plcb4 Kcnj13 Ttf2 Ociad2 Fam110b
Hdac5

Down-regulated or lower (300):
Klk4, Tpbg, Slc6a1, Phlpp2, Ankrd6, Ndufaf2, Fgfr1, Barx2, Clcc1, Ccdc83, Grm8, Pik3c2a, Ghr, Ankrd28, C12ORF43, Sdc2, C4ORF33, Slc26a8, Crh, Prkacb, Insl5, Galnt2, Rsbn1l, Tgif2lx1, Suox,
Sv2c, Ubr1, Svop, Pmepa1, Pak3, Ppm1d, Mavs, Ctss, Hap1, Ints8, Cdc7, Cytl1, Cygb, Pid1, Stxbp5l, Golga7b, Fxyd1, Fbxo10, Arnt2, Pgrmc2, Ltbp2, Esyt3, Tmem117, Cdh18, Ssbp2,
Lrrc58, Rfxank, Rpp21, Arhgap33, Ttll4, Tlr9, Mboat7, Fhl1, Dnajc9, Cblc, Ccn4, Akr1b1, Rev3l, Serp1, Sytl5, Rps10, Snrnp27, Ceacam20, Peli1, Ssh2, Cmtm7, Clec1b, Katnal2, Ngef, Syn3,
Ntn1, Xcr1, Gga2, Srgap3, Drc10, Col11a1, Cd79a, Rpap1, Fosl2, Ppp1r3b, Dmbx1, Gk, Lhx4, Serpini1, Lair1, Lhx5, Prss42, LGALS9B, Det1, Hcn1, Aarsd1, Ugt3a1, Slc7a5, Syt10, Glg1,
Nucb1, Crocc, Hsd17b11, Ptgr1, Ccr8, Rab3b, Tbrg4, Asnsd1, Pfkfb3, Pgc, Fbxl19, Slit2, Cldn9, Crhr1, Minar1, Atp6v0a4, Asl, Clec12a, Itga10, Hrh1, Pde3b, Pigp, Boc, Rpl37a, Ddit4l,
Washc1, Frem2, Pde4b, Fads1, Gipc2, Prmt2, Rasgrf2, Antxr1, Rcor2, Ccs, Lman2l, Shh, Os9, Rwdd2a, Fhad1, Slc22a5, Fbln1, Garin5a, Catsper3, C1ORF68, Gtf2h2, Tac1, Sh3pxd2a, Zdbf2, Alcam,
Afdn, Gpr85, Pex11b, Fdft1, Nynrin, B3galt1, Rgs17, Utrn, Rhoq, Scg2, S100a10, Zfp879, Psd, Ebf1, Scg3, Cfap68, Xbp1, Arhgef16, Jam2, Igf1, Fgd6, C22ORF23, Col6a2, Dab1, Ecel1,
Plaat5, Stard3nl, Pabpc4, Tmem44, Ifit1, Syt4, Atf3, Syce1, Sgsm2, Ssbp3, Rgs10, Pik3ip1, Erbb4, Stom, Acrv1, Ido1, Nsmce1, Doc2a, Slc37a1, Tmem50a, Usp50, H13, Arhgdig, Insyn2a, Ndst4,
Pigf, Fosl1, Erp29, Adam33, Plekhf2, Gcnt2, ZNF275, Dlg1, Adcy7, Sorcs1, Gal, Sh2d1b1, Tmem91, Rapgef4, Nup210, Il1rapl2, Map2k3, Greb1l, Nts, Cadps2, Trerf1, Scarb1, Ung, Icam1, Slc5a3,
Arhgap26, Rhbdf1, Ramp2, Trim66, Atp2b4, Col9a2, Otof, Prph2, Fstl5, Sfrp1, Prr9, Fxyd6, Gnai2, Slc35e3, Rcn1, Gabrg1, Arhgef15, Slc32a1, Vangl2, Mest, Galnt1, Wwp2, Eddm3b, Ids, Gmds,
Penk, Ryr2, Mlc1, Atp8a1, Col6a1, Pigv, Kcnv2, Ltc4s, Kcnc4, Rimklb, Tap2, Cfb, ZNF623, PIH1D3, Cdkn2c, Rida, Cripto, Trpc5, Rftn1, Kcnt1, Zbtb49, Spata13, Reln, Aldh1b1, Tle1,
Aspm, Parm1, Eid2b, Wbp2nl, Vit, Ttll3, Rps12, Ptch1, Mif, ZNF773, Asphd2, ZNF483, C19ORF44, Tmed4, Cnr1, Radil, Peg10, Iqcb1, Iqsec3, Pax9, Erap1, Ankfn1, Kcna3, Gabrq, Nsdhl
